Organism: Homo sapiens
Source: Enrichr library DSigDB
Set type: genes related to a drug: targets, kinase assay hits, perturbation signatures and literature links
Resource: http://tanlab.ucdenver.edu/DSigDB/DSigDBv1.0/

Genes (20):
- ADORA3 (adenosine A3 receptor)
- CYP1A2 (cytochrome P450 family 1 subfamily A member 2)
- EHMT2 (euchromatic histone lysine methyltransferase 2)
- GAPDH (glyceraldehyde-3-phosphate dehydrogenase)
- HTR1A (5-hydroxytryptamine receptor 1A)
- HTR1B (5-hydroxytryptamine receptor 1B)
- HTR1D (5-hydroxytryptamine receptor 1D)
- HTR1E (5-hydroxytryptamine receptor 1E)
- HTR1F (5-hydroxytryptamine receptor 1F)
- HTR2A (5-hydroxytryptamine receptor 2A)
- HTR2B (5-hydroxytryptamine receptor 2B)
- HTR2C (5-hydroxytryptamine receptor 2C)
- HTR3A (5-hydroxytryptamine receptor 3A)
- HTR3B (5-hydroxytryptamine receptor 3B)
- HTR4 (5-hydroxytryptamine receptor 4)
- HTR5A (5-hydroxytryptamine receptor 5A)
- HTR6 (5-hydroxytryptamine receptor 6)
- HTR7 (5-hydroxytryptamine receptor 7)
- KAT2A (lysine acetyltransferase 2A)
- TSHR (thyroid stimulating hormone receptor)

Gene set: serotonin TTD 00010933
